Organism: Bos taurus
Source: Gene Ontology annotations
Aspect: biological process
Evidence codes: ISS sequence or structural similarity

Genes annotated directly (1):
- OPRM1: involved in, ISS

GO term: regulation of NMDA receptor activity
Any process that modulates the frequency, rate or extent of N-methyl-D-aspartate selective glutamate receptor activity.
Identifier: GO:2000310
Synonyms: regulation of N-methyl-D-aspartate selective glutamate receptor activity
Parent terms: is a regulation of transmembrane transporter activity; is a regulation of neurotransmitter receptor activity
